Crouzon syndrome
Mus musculus, Alliance of Genome Resources disease annotations

A craniosynostosis that involves premature fusion of certain skull bones. This early fusion prevents the skull from growing normally and affects the shape of the head and face. The disease is associated with mutations in the FGFR2 gene.

Identifier: DOID:2339
Synonyms: CFD1; craniofacial dysarthroses; Craniofacial Dysarthrosis; craniofacial dysostoses; Craniofacial Dysostosis; Craniofacial Dysostosis Syndrome
Parent terms: is a craniosynostosis
Child terms with annotated genes: autosomal recessive craniometaphyseal dysplasia (1); Crouzon syndrome-acanthosis nigricans syndrome (1); Freeman-Sheldon syndrome (10); oblique facial clefting 1 (1); Mandibulofacial Dysostosis (27)
Evidence codes: IEA electronic annotation; TAS traceable author statement

Associated genes (3):
- Bey (bulgy-eye): implicated, TAS (Bey) PMID:9626498
- Eftud2 (elongation factor Tu GTP binding domain containing 2): implicated via orthology, IEA based on EFTUD2 (Hsa)
- Fgfr2 (fibroblast growth factor receptor 2): implicated, TAS (Fgfr2<tm4Lni>) PMID:15316116; TAS (Fgfr2<tm4Lni>) PMID:25966306; TAS (Fgfr2<m1Sgg>) PMID:20503384; 3 more | implicated via orthology, IEA based on FGFR2 (Hsa)

Further genes annotated to more specific terms (39):
Hck Dhodh Polr1b Zic3 Ptk6 Myh4 Myh8 Rps28 Polr1d Yes1 Ednra Sf3b2 Specc1l Foxi3 Tcof1 Myh15 Gja1 Hfm Nolc1 Myh1 Myh7b Myh2 Sf3b4 Frk Fgr
Blk Fgfr3 Lyn Polr1c Polr1a Myh3 Myh6 Lck Myh7 Src Myh13 Fyn Zswim6 Tsr2
